GO term: L-glutamate:prephenate transaminase activity
Species: Homo sapiens
Database: Gene Ontology annotations
Description: Catalysis of the reaction: 2-oxoglutarate + L-arogenate = L-glutamate + prephenate.
Identifier: GO:0033854
Synonyms: glutamate-prephenate aminotransferase activity
Parent terms: is a amino acid transaminase activity
Aspect: molecular function
Evidence codes: IEA electronic annotation

Genes annotated directly (1):
- KYAT3 (kynurenine aminotransferase 3): enables, IEA
